microRNA set: NONHSAG026319
Species: Homo sapiens
Database: miEAA, NPInter mature

microRNAs (14):
- hsa-miR-3184-3p
- hsa-miR-151b
- hsa-miR-129-5p
- hsa-miR-543
- hsa-miR-151a-3p
- hsa-miR-324-3p
- hsa-miR-4306
- hsa-miR-147b-3p
- hsa-miR-331-3p
- hsa-miR-423-5p
- hsa-miR-135b-5p
- hsa-miR-4644
- hsa-miR-129-2-3p
- hsa-miR-185-3p
